Organism: Homo sapiens
Source: Harmonizome dataset PFOCR Pathway Figure Associations 2024
Set type: pathway
Association: protein-pathway associations extracted from figures in published literature
Measurement: association by literature curation

Genes (11):
BMP4, MSX2, SMAD2, SMAD5, SMAD4, LEF1, AXIN2, MSX1, SMAD1, SMAD3, PAX6

Gene list: PMC11002873__F3
Working model for the Wnt, TGFB, and Pax6 signalling in the regulation of ciliary body development (Pathway Figure Optical Character Recognition, )
Study: PMC11002873
Link: https://pfocr.wikipathways.org/figures/PMC11002873__F3.html
